# GOBP_REGULATION_OF_PROTEIN_LIPIDATION

Organism: Homo sapiens
Source: MSigDB 2026.2.Hs, GO biological process

regulation of protein lipidation

Members (10):
ATG101 ATG13 HHATL PIK3C3 RAB3GAP1 RAB3GAP2 RABL3 RB1CC1 SVIP ULK1

Exact source: GO:1903059
